Organism: Drosophila melanogaster
Source: FlyEnrichr library GO Molecular Function 2018
Set type: genes annotated to a Gene Ontology molecular function

Genes (31):
- ben (bendless)
- Bruce (BIR repeat containing ubiquitin-conjugating enzyme)
- CG10254 (uncharacterized protein)
- CG10862 (uncharacterized protein)
- CG14739 (uncharacterized protein)
- CG17030 (uncharacterized protein)
- CG2574 (uncharacterized protein)
- CG2924 (uncharacterized protein)
- CG3356 (uncharacterized protein)
- CG3473 (uncharacterized protein)
- CG40045 (uncharacterized protein)
- CG4502 (uncharacterized protein)
- CG5087 (uncharacterized protein)
- CG5440 (uncharacterized protein)
- CG5823 (uncharacterized protein)
- CG7220 (uncharacterized protein)
- CG7656 (uncharacterized protein)
- CG8188 (uncharacterized protein)
- eff (effete)
- morgue (modifier of rpr and grim, ubiquitously expressed)
- Ubc10 (Ubiquitin conjugating enzyme 10)
- Ubc2 (Ubiquitin conjugating enzyme 2)
- Ubc4 (Ubiquitin conjugating enzyme 4)
- Ubc6 (Ubiquitin conjugating enzyme 6)
- Ubc7 (Ubiquitin conjugating enzyme 7)
- Ubc84D (Ubiquitin conjugating enzyme 84D)
- Ubc87F (Ubiquitin conjugating enzyme 87F)
- UbcE2H (Ubiquitin conjugating enzyme E2H)
- UbcE2M (NEDD8-conjugating enzyme UbcE2M)
- Uev1A (Ubiquitin-conjugating enzyme variant 1A)
- vih (vihar)

Gene list: ubiquitin conjugating enzyme activity (GO:0061631)
